GO term: GMP salvage
Species: Arabidopsis thaliana
Database: Gene Ontology annotations
Description: Any process which produces guanosine monophosphate from derivatives of it, without de novo synthesis.
Identifier: GO:0032263
Parent terms: is a GMP biosynthetic process; is a purine ribonucleotide salvage
Aspect: biological process
Evidence codes: IBA biological aspect of ancestor

Genes annotated directly (1):
- HGPT (Hypoxanthine-guanine phosphoribosyltransferase): involved in, IBA
